Organism: Homo sapiens
Source: Enrichr library ARCHS4 TFs Coexp
Set type: genes whose expression correlates most with the named gene across public RNA-seq samples
Resource: http://amp.pharm.mssm.edu/archs4

Genes (299):
ABC13-48559800H2.1, ABLIM1, ABR, AC013461.1, ACTN2, ADPRHL1, AKAP13, ALCAM, ALPK2, ALPK3, AMPD1, ANKH, ANKRD13C, ANKRD18A, APOBEC2, ARHGAP10, ARHGAP31, ARL8B, ASB2, ASB5, ATF1, ATP2A2, BCL2L13, BHLHE41, BIN1,
BLTP1, BMP2K, BMPR2, BTBD1, C10orf71, CA3, CACNA1C, CACNA1S, CALCOCO1, CAMSAP1, CAMTA2, CAND2, CAPN3, CASQ1, CASQ2, CCDC50, CH17-472G23.4, CKMT2, CLIC5, CMKLR1, CMYA5, CORO6, COX7A1, CSF1R, CSPG4P12,
CSRP3, CTD-2165H16.3, CTNNA3, CYLD, DCAF6, DDX17, DENND4A, DES, DICER1, DMD, DMPK, DNASE1L1, DOCK4, DOCK9, EFCAB14, EFL1, EFR3A, EHBP1L1, ENO3, EPHX2, F8, FABP3, FAM76B, FBXO32, FBXO33,
FBXO40, FHL1, FILIP1, FIRRM, FITM1, FLNC, FRY, FYCO1, GAS7, GJA3, GLS, GOLGA5, GOLGA6L4, GOPC, GPD1L, GYG1, HERC1, HHATL, HIVEP2, HRC, HSPB7, HSPB8, HSPE1P9, IBTK, IGSF22,
ITPR2, JPH2, KCNMA1, KCNQ5, KCTD12, KIF13A, KIF1C, KLF13, KLF9, KLHL31, KLHL41, LAMA2, LDB3, LHFPL2, LMBRD2, LMOD2, LNPEP, LRRC14B, LRRC39, MACF1, MAP4, MB, MBNL1, MBNL2, MEF2C,
MEF2D, MFN2, MFSD6, MLIP, MOB1B, MOB3C, MRAS, MSH3, MTX1LP, MYBPC1, MYBPC3, MYF6, MYH6, MYH7, MYL1, MYL11, MYL2, MYL3, MYL4, MYL7, MYO18A, MYO18B, MYO9B, MYOM1, MYOM2,
MYOM3, MYOT, MYOZ1, MYOZ2, MYPN, NEB, NEBL, NEK7, NEXN, NFE2L1, NPTN, NR1D2, NR3C1, NRAP, NSF, NT5C1A, OBSCN, OGDH, OGFRL1, OMG, PADI2, PALM2AKAP2, PCM1, PDE4DIP, PDLIM3,
PDLIM5, PEBP4, PGM5, PHKA1, PIK3R1, PLEKHM2, PLN, PLPP7, PLXDC2, POPDC2, PPP1R12B, PPP1R3A, PPP1R3C, PPP3CB, PPP3R1, PPTC7, PRKACA, PRKAG3, PROX1, PRSS42P, PRUNE2, PUM2, PYGM, RAB5B, RABGAP1,
RAPGEF1, RBM17P4, RBM24, RGL1, RGS4, RHOQ, RP11-415I12.2, RP11-578F21.1, RP11-766F14.2, RP11-886H22.1, RP4-675G8.3, RPL3L, RYR1, RYR2, SAMD4A, SCFD2, SCN4A, SCN5A, SETD7, SFMBT2, SGCA, SGCD, SGCG, SH3GLB1, SHISA4,
SIRPA, SLC25A4, SLC41A1, SLC8A1, SLCO2B1, SLN, SMARCA2, SMG1, SMPX, SMYD1, SNTA1, SORBS1, SORT1, SPEG, SPTBN1, SRL, STAC3, STYXL2, SVIL, SYNE1, SYNPO, SYNPO2, SYNPO2L, TACC1, TBX20,
TCAP, TECRL, TGOLN2, TLN2, TMEM86A, TNNC1, TNNC2, TNNI1, TNNI2, TNNT2, TNNT3, TNS1, TOM1L2, TPCN1, TPM2, TRAK1, TRDN, TRIM54, TRIM63, TRIP12, TTN, TXLNB, UBE4B, UBR3, UCN3,
UNC119B, UNC45B, USP13, VPS13C, VPS13D, VSIG4, VWA5A, WDFY3, WI2-1896O14.1, WNK1, XIRP1, XIRP2, XPO4, ZBTB4, ZBTB47, ZCCHC2, ZDHHC4P1, ZFYVE26, ZHX3, ZMIZ1, ZNF106, ZNF136, ZNF717, ZYG11B

Gene set: MEF2A human tf ARCHS4 coexpression
